# GO0060406 positive regulation of penile erection

Organism: Mus musculus
Source: miEAA, miRWalk GO mature

microRNAs (8):
mmu-miR-17-5p mmu-miR-362-5p mmu-miR-181a-5p mmu-miR-301b-3p mmu-miR-297a-5p mmu-miR-340-5p mmu-miR-15a-5p mmu-miR-425-5p
